# TG(24:1(15Z)/18:1(11Z)/20:3n6)

Organism: Homo sapiens
Source: Harmonizome dataset HMDB Metabolites of Enzymes
Set type: metabolite
Association: protein-metabolite associations by manual literature curation
Measurement: association by literature curation

Genes (34):
- APOA5 (apolipoprotein A5)
- MOGAT1 (monoacylglycerol O-acyltransferase 1)
- APOC3 (apolipoprotein C3)
- APOB (apolipoprotein B)
- CEL (carboxyl ester lipase)
- APOA4 (apolipoprotein A4)
- MOGAT3 (monoacylglycerol O-acyltransferase 3)
- PNLIPRP1 (pancreatic lipase related protein 1)
- CPT1A (carnitine palmitoyltransferase 1A)
- CETP (cholesteryl ester transfer protein)
- CES1 (carboxylesterase 1)
- SLC27A1 (solute carrier family 27 member 1)
- PNPLA4 (patatin like domain 4, phospholipase and triacylglycerol lipase)
- APOA1 (apolipoprotein A1)
- PLB1 (phospholipase B1)
- DGAT2 (diacylglycerol O-acyltransferase 2)
- CPT1B (carnitine palmitoyltransferase 1B)
- LIPG (lipase G, endothelial type)
- DGAT1 (diacylglycerol O-acyltransferase 1)
- CPT2 (carnitine palmitoyltransferase 2)
- LIPA (lipase A, lysosomal acid type)
- APOE (apolipoprotein E)
- LIPF (lipase F, gastric type)
- MTTP (microsomal triglyceride transfer protein)
- LIPC (lipase C, hepatic type)
- PNLIP (pancreatic lipase)
- LPL (lipoprotein lipase)
- LIPE (lipase E, hormone sensitive type)
- CD36 (CD36 molecule (CD36 blood group))
- PNLIPRP2 (pancreatic lipase related protein 2 (gene/pseudogene))
- MGLL (monoglyceride lipase)
- MOGAT2 (monoacylglycerol O-acyltransferase 2)
- PNPLA3 (patatin like domain 3, 1-acylglycerol-3-phosphate O-acyltransferase)
- P4HB (prolyl 4-hydroxylase subunit beta)

Link: http://www.hmdb.ca/metabolites/HMDB52065
